HTT (huntingtin)
Homo sapiens, RegNetwork

Targets (70):
AKT1, AP2A1, AP2A2, AP2B1, AP2M1, AP2S1, CASP1, CASP3, CASP6, CBS, CEP126, CHD3, CLTA, CLTB, CLTC, CLTCL1, CREBBP, CRMP1, CTBP1, DLG4, EGFR, ELP1, F8A1, FEZ1, FICD,
GAPDH, GIT1, GPRASP2, GRB2, GRIN1, GRIN2B, H2AP, HAP1, HIP1, HIP1R, HYPK, ITPR1, MAP3K10, MED31, MTSS1, NCOR1, OPTN, PACSIN1, PDK2, PFN2, PIAS4, PRPF40A, PRPF40B, RASA1, REST,
SAP30, SETD2, SH3GL3, SH3GLB1, SIN3A, SP1, SUMO1, SYMPK, TAF4, TBP, TCERG1, TGM2, TP53, TPR, TRIP10, TUBB, UBE2K, UTP14A, XRCC6, ZDHHC17
